# acromegaly

Organism: Homo sapiens
Source: Harmonizome dataset DISEASES Text-mining Gene-Disease Association Evidence Scores
Set type: disease
Association: gene-disease associations from automated text-mining of biomedical literature
Measurement: association by text-mining

A disease of metabolism that has_material_basis_in excessive growth hormone production which results_in enlargement located_in limb. (Human Disease Ontology, DOID_2449)

Genes (89):
IGF1, SST, GHRH, TRH, PRL, GHR, GH1, INS, IGFBP3, AIP, POMC, SSTR5, SSTR2, GNRH1, MEN1, GNAS, GHDC, GCG, IGFBP1, SSTR1, PRKAR1A, GHRL, SNED1, VIP, CRH,
GAST, BGLAP, TRHR, IGF2, GHRHR, LIN7A, SSTR3, GH2, IGFBP2, SCG5, LEP, PPY, GAL, TSHB, PTH, SSTR4, GHSR, ESRP1, REN, BCL2L11, KL, CALCA, CDK2AP2, DRD2, VPREB1,
CCDC34, CCK, YRDC, ALPG, ALPP, ALPL, ITGA2, MLN, INSR, MRGPRX2, CDKN1B, ADCY2, HSD11B1, AVP, PRLR, CHGA, SHBG, IGFBP5, STAT5B, HSD11B2, F10, NPS, RAB18, LPXN, CERS4,
CORT, SYP, CETP, SRL, AVPR1B, TOMM20, GNAI2, VAMP1, LPL, GIP, CRP, DSC3, AASS, SHOX
